# Capillary phenotype ec 2(capec2), Lymph node

Organism: Mus musculus
Source: singleCellBase
Tissue: Lymph node

Markers, PMID 32732867 (10):
Att3, Cxcl1, Egr1, Fos, Fosb, Jun, Junb, Nfkbia, Nr4a1, Sgk1

Papers: A molecular map of murine lymph node blood vascular endothelium at single cell resolution
